Organism: Mus musculus
Source: Gene Ontology annotations
Aspect: biological process
Evidence codes: IEA electronic annotation; ISO sequence orthology

Genes annotated directly (1):
- Tap2 (transporter 2, ATP-binding cassette, sub-family B (MDR/TAP)): involved in, IEA; ISO

GO term: peptide antigen transport
The directed movement of a peptide antigen into, out of or within a cell, or between cells, by means of some agent such as a transporter or pore. The peptide antigen is typically, but not always, processed from an endogenous or exogenous protein.
Identifier: GO:0046968
Parent terms: is a peptide transport; part of antigen processing and presentation of peptide antigen
